nucleus (part 1 of 3)
Caenorhabditis elegans, Gene Ontology annotations

A membrane-bounded organelle of eukaryotic cells in which chromosomes are housed and replicated. In most cells, the nucleus contains all of the cell's chromosomes except the organellar chromosomes, and is the site of RNA synthesis and processing. In some species, or in specialized cell types, RNA metabolism or DNA replication may be absent.

Identifier: GO:0005634
Synonyms: cell nucleus
Parent terms: is a intracellular membrane-bounded organelle
Child terms with annotated genes: nuclear envelope (126); nuclear lumen (585); germ cell nucleus (10); pronucleus (3); nuclear protein-containing complex (646)
Aspect: cellular component
Further genes annotated only to more specific terms: 360
Evidence codes: EXP inferred from experiment; HDA high-throughput direct assay; IBA biological aspect of ancestor; IC inferred by curator; IDA direct assay; IEA electronic annotation; IMP mutant phenotype; ISS sequence or structural similarity; NAS non-traceable author statement; TAS traceable author statement

Genes annotated directly (772):
- adbp-1: located in, IDA PMID:18780728; IEA
- adr-1: located in, IDA PMID:18719245; IEA
- adr-2: located in, IDA PMID:18780728; IEA
- agt-1: located in, IC PMID:11746760
- aha-1: is active in, IBA | located in, IDA PMID:11427734; IC PMID:17628356; IEA
- ahr-1: is active in, ISS; IBA | located in, IEA
- aip-1: located in, IDA PMID:11525245
- akir-1: is active in, IDA PMID:30563860; IBA | located in, EXP PMID:30036395; EXP PMID:31767636; IEA
- alr-1 (Homeobox ARX homolog alr-1): is active in, IBA | located in, IDA PMID:15790968; IEA
- ama-1 (DNA-directed RNA polymerase II subunit RPB1): located in, IDA PMID:14726532; EXP PMID:17291483; EXP PMID:23903194; IDA PMID:7607073; 1 more
- amx-1: located in, EXP PMID:34329293; IEA
- ani-1: located in, IDA PMID:25843030
- apn-1 (Apurinic-apyrimidinic endonuclease): is active in, IDA PMID:25307766; IBA | located in, IEA
- apr-1: located in, EXP PMID:10766743; IDA PMID:17276345; IEA
- aptf-2: is active in, IBA | located in, IDA PMID:27176626; IEA
- apx-1: located in, EXP PMID:8674418; IEA
- ari-1.1: is active in, IBA | located in, IDA PMID:16457801; IEA
- asd-2: is active in, IBA | located in, IDA (part of body wall muscle cell) PMID:23071450; IEA
- asfl-1: is active in, IBA | located in, IC PMID:19233156; IEA
- ash-2: located in, IDA PMID:20555324; IEA
- ast-1: is active in, IBA | located in, EXP PMID:16584723; IDA PMID:22069471; IEA
- atf-4: is active in, IBA | located in, IDA (part of neuron; part of muscle organ; part of hypodermis; part of intestine) PMID:23692540; IEA
- atf-7: is active in, IBA | located in, IDA (part of intestinal cell) PMID:20369020; IEA
- atfs-1: colocalizes with, IDA (existence overlaps defense response to Gram-negative bacterium) PMID:25274306 | is active in, HDA (existence overlaps mitochondrial unfolded protein response) PMID:20188671; IDA PMID:22700657; IBA | located in, IMP (part of mitochondrial unfolded protein response) PMID:25773600; EXP PMID:30642431; IEA
- atl-1: is active in, IBA | located in, IDA PMID:16319925; IEA
- atx-2: located in, EXP PMID:27457958; IEA
- atx-3: is active in, IBA | located in, IDA PMID:17234717; EXP PMID:21526185; IEA
- atz-1: located in, IDA PMID:28696027; IEA
- bar-1: is active in, IBA | located in, EXP PMID:15820693; IDA PMID:9716532; IEA
- baz-2: is active in, IBA | located in, EXP PMID:32103178; IEA
- bcl-7: located in, EXP PMID:25569233; IEA
- bec-1: located in, IDA PMID:16111945
- bet-1 (Bromodomain-containing protein bet-1): is active in, IBA | located in, IDA PMID:20181741; IEA
- bli-1: located in, EXP PMID:24569038; IEA
- bli-4: located in, IDA PMID:7774813
- blmp-1: is active in, IDA PMID:21408209; IDA PMID:24613396; IBA | located in, IDA PMID:24968003; IEA
- bnc-1: located in, EXP PMID:28056346; IEA
- brc-1: located in, EXP PMID:16628214; EXP PMID:30383754; IEA
- brc-2: located in, IDA PMID:15798199; IEA
- brd-1: located in, EXP PMID:16628214; EXP PMID:30383754; IEA
- bro-1: located in, IDA PMID:17933794; IEA
- bub-1: is active in, IBA | located in, EXP PMID:19526056; IEA
- C53B4.3: located in, HDA (part of body wall muscle cell) PMID:21611156
- cacn-1: located in, IDA PMID:20188721; IEA
- camt-1: is active in, IBA | located in, IDA PMID:34499028; IEA
- cand-1: is active in, IBA | located in, IDA PMID:20659444; IEA
- cbp-1: located in, IDA PMID:16227593; ISS; IEA
- ccdc-55: located in, IDA (part of distal tip cell) PMID:22285439; IEA
- ccnk-1 (Cyclin-like domain-containing protein): is active in, IBA | located in, IDA (part of germ line) PMID:23903194
- cct-1: located in, IDA PMID:9434769
- cdc-14: located in, IDA PMID:15247923; IDA PMID:21723944; IEA
- cdc-25.1: is active in, IBA | located in, IDA PMID:9918692
- cdc-25.3: is active in, IBA | located in, IDA PMID:9918692
- cdc-48.1: is active in, IBA | located in, IDA PMID:18728180; IDA PMID:22735043; IEA
- cdc-48.2: is active in, IBA | located in, IDA PMID:18728180; IEA
- cdc-6: is active in, IBA | located in, IDA PMID:17509881; IEA
- cdc-73: located in, NAS PMID:24721716; IEA
- cdk-1: is active in, IBA | located in, IDA PMID:10207147; EXP PMID:20053678; IEA
- cdk-11.1: is active in, IBA | located in, IDA PMID:29886128; IEA
- cdk-11.2: is active in, IBA | located in, IDA PMID:29886128; IEA
- cdl-1: located in, TAS PMID:11782412; IEA
- cdt-1: is active in, IBA | located in, IDA PMID:12815436; IDA PMID:26842564
- cdt-2: is active in, IBA | located in, IDA PMID:20977703
- cebp-1 (CCAAT/enhancer-binding protein homolog 1): is active in, IBA | located in, IDA PMID:19737525; EXP PMID:31417366; IEA
- cebp-2: is active in, IBA | located in, IDA PMID:26876169; IDA PMID:34804026; IEA
- cec-3: located in, IDA (part of germ cell) PMID:24685137; IEA
- ced-4: located in, IDA PMID:10688797
- ceh-10: is active in, IBA | located in, IDA PMID:11493519; IEA
- ceh-13: located in, IDA PMID:12812794; IDA PMID:9334268; IEA
- ceh-14: is active in, IBA | located in, IDA PMID:10774727; IEA
- ceh-16 (Homeobox protein engrailed-like ceh-16): is active in, IBA | located in, IDA PMID:15659483; EXP PMID:19607822; IEA
- ceh-17: is active in, IBA | located in, IDA PMID:10887091; IEA
- ceh-18: located in, IDA PMID:7958868; IEA
- ceh-19: located in, IEA | part of, IDA (part of ADFL; part of MCL; part of ADFR; part of MCR; part of PHAL) PMID:23315936
- ceh-2: is active in, IBA | located in, IDA PMID:12810585; IEA
- ceh-20: is active in, IBA | located in, IDA PMID:12399316; IDA PMID:15750187; EXP PMID:16824957; IDA PMID:19254707; 1 more
- ceh-22: is active in, IBA | located in, IDA PMID:7925019; IDA PMID:9374394; IEA
- ceh-23: is active in, IBA | located in, IDA PMID:21713031; IEA
- ceh-24: is active in, IBA | located in, IEA; ISS PMID:9425137
- ceh-27: is active in, IBA | located in, IEA; ISS PMID:9425137
- ceh-28: is active in, IBA | located in, IEA; ISS PMID:18161854; ISS PMID:9425137
- ceh-30: is active in, IBA | located in, IDA PMID:18056428; IEA
- ceh-32: is active in, IBA | located in, IDA PMID:11476572; IEA
- ceh-34: is active in, IBA | located in, EXP PMID:19427847; IDA PMID:20713707; IEA
- ceh-36: is active in, IBA | located in, IDA (part of AWC; part of ASE) PMID:14536063; IDA PMID:21041366; IEA
- ceh-39: is active in, IBA | located in, IDA PMID:17720939; IEA
- ceh-51: is active in, IBA | located in, IDA PMID:19605496; IEA
- ceh-6: located in, IDA PMID:11171402; IDA PMID:17660295; IEA
- ceh-60 (Homeobox protein ceh-60): is active in, IBA | located in, EXP PMID:30956009; IEA
- ceh-63: located in, IDA (part of DVC; part of ut2; part of ut3) PMID:22207033; IEA
- ceh-8: is active in, IBA | located in, IEA; ISS PMID:2571091
- cel-1: located in, IDA PMID:12576476; IEA
- cep-1: is active in, IDA (part of germ cell) PMID:20970339 | located in, IDA PMID:11557844; IEA
- ces-1: is active in, IBA | located in, IC PMID:12874127; IEA
- cfi-1: is active in, IBA | located in, IDA PMID:11959845; IEA
- che-1: is active in, IBA | located in, IEA; ISS PMID:12588839
- cif-1: located in, NAS PMID:12781129
- cir-1 (CBF1-interacting co-repressor CIR N-terminal domain-containing protein): is active in, IBA | located in, IDA PMID:20478293
- cit-1.2: is active in, IBA | located in, IDA (part of germ line) PMID:23903194
- cki-1: is active in, IBA | located in, EXP PMID:10587644; IDA PMID:15247923; IEA
- ckk-1: located in, IDA PMID:10428833; IEA
- cks-1: is active in, IBA | located in, IC PMID:11102813; IEA
- cky-1: is active in, IBA | located in, IC PMID:17628356; IEA
- clk-1: is active in, IBA | located in, IDA PMID:25961505; IEA
- cls-2: located in, IDA PMID:22613359
- clsp-1: located in, IDA PMID:19528325; IEA
- cmk-1: located in, IDA PMID:10428833; IEA
- cmtr-1: is active in, IBA | located in, ISS
- cnd-1: is active in, IBA | located in, IDA PMID:10976055; IEA
- cnp-3: located in, EXP PMID:18460897; IEA
- col-38: located in, EXP PMID:24569038; IEA
- col-71: located in, EXP PMID:24569038; IEA
- cpar-1 (Histone H3-like centromeric protein cpar-1): is active in, IBA | located in, IDA PMID:16273096; IEA
- cra-1: located in, EXP PMID:25768301; IEA
- crh-1: located in, IDA PMID:19035344; IEA
- crn-1: is active in, IBA | located in, IDA PMID:12840007; IEA
- crtc-1 (CREB-regulated transcription coactivator 1 homolog): is active in, IBA | located in, IDA PMID:21331044; IDA PMID:24855942; EXP PMID:26232604; EXP PMID:28560849; 1 more
- csn-1: located in, NAS PMID:12781129; IEA
- csn-2: located in, NAS PMID:12781129; IEA
- csn-3: located in, NAS PMID:12781129; IEA
- csn-4: located in, NAS PMID:12781129; IEA
- csn-5: located in, IDA PMID:12435362; NAS PMID:12781129; IEA
- csn-6: located in, NAS PMID:12781129; IEA
- csq-1: located in, IDA PMID:11058082
- csr-1: is active in, IBA | located in, IDA PMID:19804758; IDA PMID:22231398 | part of, IDA PMID:22863779
- ctbp-1: is active in, IBA | located in, IDA PMID:24882710
- ctr-9: located in, NAS PMID:24721716; IEA
- cul-2: is active in, IBA | located in, IDA PMID:10587644; IEA
- cutc-1: located in, ISS PMID:18723824
- cwc-15: located in, HDA (part of body wall muscle cell) PMID:21611156; ISS; IEA
- cyb-1: is active in, IBA | located in, IDA PMID:19829076
- cyb-3 (G2/mitotic-specific cyclin-B3): is active in, IBA | located in, IDA PMID:15215208; IDA PMID:19829076; IEA
- cye-1: is active in, IBA | located in, IDA PMID:12606285; IEA
- cyk-3: located in, EXP PMID:11683918; IEA
- cyn-8: located in, IDA PMID:10340496
- D2030.3: located in, HDA (part of body wall muscle cell) PMID:21611156
- dac-1 (Dachshund homolog dac-1): is active in, IBA | located in, IEA | part of, IDA PMID:15620651
- daf-12: is active in, IBA | located in, IDA PMID:10859169; IDA PMID:15611047; EXP PMID:23990780; IEA
- daf-16 (Forkhead box protein O): is active in, IDA PMID:11124266; IDA PMID:11381260; IDA PMID:11747821; IDA PMID:19252938; 7 more | located in, IDA PMID:11381260; EXP PMID:11747825; EXP PMID:15767565; EXP PMID:15888317; 9 more
- daf-18: is active in, IBA | located in, IDA PMID:19853560; EXP PMID:22916028; IEA
- daf-19: is active in, IBA | located in, IDA (part of ciliated neuron) PMID:12954713; IDA PMID:18843046; EXP PMID:20923979; IEA
- daf-3: located in, IDA PMID:9334330; IEA
- daf-5: is active in, IBA | located in, IDA PMID:14681186; IEA
- daf-8: located in, IDA PMID:20081192; IEA
- dao-4: located in, EXP PMID:24569038; IEA
- dcn-1: is active in, IBA | located in, IDA PMID:15988528; IEA
- dcp-66: located in, IMP (existence overlaps mitochondrial unfolded protein response) PMID:32789178; IEA
- dcr-1: is active in, IBA | located in, IDA PMID:25490268; IEA
- dcs-1: is active in, IBA | located in, IDA PMID:12871939; IEA
- ddi-1: located in, IDA PMID:27528192; IEA
- ddx-23: located in, IDA PMID:18729217; IDA PMID:26601717; IEA
- dhp-1: located in, IDA PMID:11167013; IEA
- din-1: is active in, IBA | located in, IDA PMID:15314028; IEA
- djr-1.1: is active in, IBA | located in, IDA PMID:22523093; IEA
- dna-2: located in, IDA PMID:12661765; IEA
- dnc-2: located in, HDA (part of body wall muscle cell) PMID:21611156
- dnj-24: is active in, IBA | located in, HDA (part of body wall muscle cell) PMID:21611156
- dpf-4 (Peptidase S9 prolyl oligopeptidase catalytic domain-containing protein): located in, HDA (part of body wall muscle cell) PMID:21611156
- dpff-1: located in, IDA PMID:28940692; IEA
- dph-3: located in, HDA (part of body wall muscle cell) PMID:21611156
- dpl-1 (Transcription factor dpl-1): is active in, IBA | located in, IDA PMID:11463372; EXP PMID:23347407; IEA
- dpy-21: is active in, IBA | located in, EXP PMID:14660541; EXP PMID:28867287; IEA
- dpy-22: located in, IDA PMID:12441291; IEA
- dpy-26 (Condensin complex subunit dpy-26): located in, EXP PMID:11937488; EXP PMID:18198337; EXP PMID:8939869; IEA
- dpy-27: located in, EXP PMID:14660541; EXP PMID:19119011; EXP PMID:23028348; IDA PMID:7954812; 2 more
- dpy-28: located in, IDA PMID:18198337; IEA
- dpy-30: located in, IDA PMID:7588066; IEA
- dre-1: located in, IDA PMID:17336909; IDA PMID:24613396; IEA
- drsh-1: is active in, IBA | located in, IC PMID:15531879; IEA
- dsc-1: is active in, IBA | located in, IDA PMID:16236771; IEA
- dss-1: located in, IDA PMID:18471277; IEA
- dvc-1: is active in, IBA | located in, IDA PMID:23042605; IEA
- dve-1: is active in, IBA | located in, IDA PMID:17925224; IDA (existence overlaps mitochondrial unfolded protein response) PMID:30642431; IDA (existence overlaps mitochondrial unfolded protein response) PMID:32789178; IDA PMID:32934238; 1 more
- eaf-1: located in, IDA PMID:21880729; IEA
- efl-1: located in, TAS PMID:11463372; IEA
- egg-4: located in, IDA PMID:19879842
- egg-5: located in, IDA PMID:19879842
- egl-13: is active in, IBA | located in, EXP PMID:23946438; IDA PMID:9834196; IEA
- egl-18: is active in, IBA | located in, IDA PMID:11532911; IDA PMID:12399309; IEA
- egl-27: is active in, IBA | located in, IDA PMID:10226007; IDA PMID:22493276; IDA PMID:9927605; IEA
- egl-38: is active in, IBA | located in, IDA PMID:24628993; IDA PMID:7659160; IEA
- egl-4: located in, IDA (part of AWC) PMID:20011101; EXP PMID:20220099; IDA PMID:21573134; EXP PMID:22319638; 4 more
- egl-43 (Zinc finger protein egl-43): is active in, IBA | located in, IDA PMID:10049362; IEA
- egl-44: located in, IDA PMID:11274062; IEA
- egl-46: is active in, IBA | located in, IDA PMID:11274062; EXP PMID:23946438; IEA
- egl-5: is active in, IBA | located in, IDA PMID:10049576; IEA
- egl-9: located in, IDA PMID:22252129; IEA
- ego-1: located in, IDA PMID:16271877; IDA PMID:19804758
- ego-2: located in, IDA PMID:24785082
- egrh-1: is active in, IBA | located in, IDA PMID:20736289; IEA
- ehn-3: located in, IDA PMID:15294864; EXP PMID:20026024; IEA
- ekl-1: located in, IDA PMID:19804758
- elac-2: located in, EXP PMID:35451962; IEA
- ell-1: located in, IDA PMID:21880729; IEA
- elt-1: is active in, IBA | located in, IDA PMID:9224715; IEA
- elt-2: is active in, IBA | located in, EXP PMID:10518545; IDA (part of intestine) PMID:16968778; IDA PMID:20126308; EXP PMID:23980181; 5 more
- elt-3: is active in, IBA | located in, IDA PMID:10191044; IDA PMID:20126308; IDA PMID:28600327; IDA PMID:31735670; 1 more
- elt-4 (putative transcription factor elt-4): located in, IDA PMID:14573471; IDA PMID:20938051; IEA
- elt-6: is active in, IBA | located in, IDA PMID:11532911; IEA
- elt-7: is active in, IBA | located in, IDA PMID:20807527; IEA
- emb-4: located in, IDA PMID:17030954; IEA
- end-1: is active in, IBA | located in, IDA PMID:10760276; IEA
- end-3: is active in, IBA | located in, IDA PMID:15979606; IEA
- eol-1: is active in, IBA | located in, IC PMID:25274815; IEA
- eor-1 (C2H2-type domain-containing protein;Zinc finger protein): is active in, IBA | located in, IDA PMID:12130541; IDA PMID:20065070; IEA
- erh-2: located in, IDA PMID:31216475; IEA
- ess-2: located in, IDA PMID:25194163; IEA
- ets-4: is active in, IBA | located in, IDA PMID:20862312; IEA
- ets-5: is active in, IBA | located in, EXP PMID:22479504; IEA
- evl-18: located in, IDA PMID:21981920; IEA
- exos-1: located in, IDA PMID:18692039; IEA
- exos-2: located in, IDA PMID:18692039; IEA
- exos-3: located in, IDA PMID:18692039
- eya-1: is active in, IBA | located in, IDA PMID:16154558; EXP PMID:19427847; IEA
- F08B12.4 (uncharacterized protein): located in, HDA (part of body wall muscle cell) PMID:21611156
- F13B12.1: is active in, IBA | located in, HDA (part of body wall muscle cell) PMID:21611156; IEA
- F22B8.7: located in, IDA PMID:19528325
- F25H8.2: located in, HDA (part of body wall muscle cell) PMID:21611156; IEA
- F26E4.4: located in, NAS PMID:16877568; IEA
- fan-1 (Fanconi-associated nuclease;Fanconi-associated nuclease 1 homolog): is active in, IBA | located in, IDA PMID:20603016; ISS; IEA
- fax-1: is active in, IBA | located in, EXP PMID:10648229; IDA PMID:16183052; IDA PMID:22690911; IEA
- fcd-2: is active in, IBA | located in, IDA PMID:20075016; IEA
- figl-1: is active in, IBA | located in, IDA PMID:17878235; IDA PMID:22575764; IEA
- fkh-2: is active in, IBA | located in, EXP PMID:11044397; IDA PMID:17510633; IEA
- fkh-3: is active in, IBA | located in, EXP PMID:12568714; IEA
- fkh-4: is active in, IBA | located in, EXP PMID:12568714; IDA PMID:22901814; IEA
- fkh-6: is active in, IBA | located in, IC PMID:12568714; IEA
- fkh-9: is active in, IBA | located in, IDA PMID:26675724; IDA PMID:26963674; EXP PMID:30287474; IEA
- flh-2: located in, HDA (part of body wall muscle cell) PMID:21611156
- fli-1 (Protein flightless-1 homolog): is active in, IBA | located in, IDA PMID:18485202
- fos-1: is active in, IBA | located in, IDA PMID:15960981; IEA
- fox-1: is active in, IBA | located in, EXP PMID:23468662; IDA PMID:9217163; IEA
- fozi-1: located in, IDA PMID:16887832; IDA PMID:17138663
- frk-1: located in, IDA PMID:15958510; IEA
- ftt-2: located in, NAS PMID:16777605; IDA PMID:16860373; IEA
- gck-3: located in, EXP PMID:20595048; IEA
- gen-1: located in, ISS PMID:20661466
- gid-8: is active in, IBA | located in, HDA (part of body wall muscle cell) PMID:21611156
- glp-1: located in, EXP PMID:9003776; IEA
- gly-2 (Alpha-1,6-mannosylglycoprotein 6-beta-N-acetylglucosaminyltransferase): located in, IDA PMID:11937505
- gon-14: located in, IDA PMID:16322520
- gon-4 (GON-4-like protein): is active in, IBA | located in, IDA PMID:11112335
- gpa-12: located in, IDA PMID:12646136
- gpa-7: located in, IDA PMID:18629017
- gpx-1: is active in, IDA (part of intestinal cell) PMID:25200408
- grh-1: is active in, IBA | located in, IDA PMID:12888489; IEA
- grld-1: located in, IDA PMID:21037582; IEA
- gro-1 (C2H2-type domain-containing protein): located in, IDA PMID:11560893
- grp-1: located in, IDA PMID:25053664
- gsp-2: is active in, IBA | located in, IDA PMID:12837290; IDA (part of germ cell) PMID:22927794; EXP PMID:30921322; IEA
- gtf-2H5: located in, EXP PMID:34824371; IEA
- gur-3: located in, HDA (part of body wall muscle cell) PMID:21611156
- ham-1: located in, IDA PMID:23946438; IDA PMID:26703426; IEA
- ham-2: is active in, IBA | located in, IDA PMID:10049362; IEA
- ham-3: is active in, IBA | located in, HDA (part of body wall muscle cell) PMID:21611156; ISS; IEA
- hbl-1: is active in, IBA | located in, IDA PMID:12737800; IEA
- hcf-1 (Host cell factor homolog hcf-1): located in, IDA PMID:14629117; IDA PMID:16042417; IDA PMID:18043729; IDA PMID:18828672; 1 more
- hcp-1: located in, IDA PMID:11402064
- hcp-3: is active in, IBA | located in, IDA PMID:10524621; IDA (existence overlaps WBls:0000006; existence overlaps mitotic cell cycle) PMID:11402065; IDA PMID:25919583; IEA
- hcp-4: located in, IDA (existence overlaps WBls:0000006; existence overlaps mitotic cell cycle) PMID:11402065
- hda-1: located in, IDA PMID:11940660; IMP (existence overlaps mitochondrial unfolded protein response) PMID:32789178; IDA PMID:32934238; IEA
- hda-2 (Putative histone deacetylase 2): located in, NAS PMID:21573134; IEA
- hda-3: located in, IDA PMID:16525063; IEA
- hda-4: located in, IDA PMID:17170704; IEA; ISS PMID:12054517
- hel-1: located in, IDA PMID:12810918; IDA PMID:26195740; IEA
- henn-1: is active in, IBA | located in, IDA PMID:22829772
- hif-1: is active in, IBA | located in, IDA PMID:11427734; IDA PMID:19889840; IEA
- hil-1: is active in, IBA | located in, IDA PMID:12082149; IEA
- him-1: is active in, IBA | located in, IDA PMID:12827206; EXP PMID:21856158; IEA
- him-14: is active in, IBA | located in, IMP PMID:10545458; IEA
- him-18: located in, IDA PMID:19936019
- him-6: is active in, IBA | located in, IDA PMID:27011106; IDA PMID:34252074; NAS PMID:34252074; IEA
- him-8: located in, IDA PMID:16360035
- his-24: is active in, IBA | located in, IDA PMID:11245572; IDA PMID:17210650; EXP PMID:22083954; IEA
- his-72: is active in, IBA | located in, IDA PMID:16846252; IEA
- hizr-1: is active in, IBA | located in, IDA (part of cellular response to zinc ion) PMID:28095401; IEA
- hlh-1: is active in, IBA | located in, IDA PMID:2175254; IEA
- hlh-10: is active in, IBA | located in, IDA PMID:19632181; IEA
- hlh-11: is active in, IBA | located in, EXP PMID:33078707; IEA
- hlh-12: is active in, IBA | located in, IDA PMID:17588558; IEA
- hlh-13: is active in, IBA | located in, TAS PMID:19103192; ISS; IEA
- hlh-14: located in, IDA PMID:14627726; IEA
- hlh-2 (Helix-loop-helix protein hlh-2): is active in, IDA PMID:9187144 | located in, IDA PMID:11076762; IDA PMID:12874127; IDA PMID:15282161; IEA
- hlh-3: located in, IDA PMID:18586090; IEA
- hlh-30: colocalizes with, IDA (existence overlaps defense response to Gram-positive bacterium) PMID:27184844 | is active in, IDA PMID:28198373; IBA | located in, IDA PMID:23604316; IDA PMID:23925298; IDA PMID:24882217; IDA PMID:27184844; 2 more
- hlh-4: located in, IEA; ISS PMID:19632181
- hlh-6: located in, IDA PMID:18927627; IEA; ISS PMID:18927627
- hlh-8: is active in, IBA | located in, IC PMID:9716413; IEA
- hmbx-1 (Homeobox-containing protein 1): is active in, IBA | located in, IDA PMID:20713521; IEA
- hmg-1.2: located in, IDA PMID:10197987; IEA
- hmg-3: located in, IDA PMID:30336114; IEA
- hmg-4: located in, IDA PMID:30336114; IEA
- hmg-5: is active in, IBA | located in, EXP PMID:14623111; IEA
- hmp-2 (Armadillo/beta-catenin-like repeat protein;Beta-catenin-like protein hmp-2): is active in, IBA | located in, IDA PMID:21575624; IEA
- hpk-1: is active in, IBA | located in, IDA PMID:12618396; IDA PMID:23904186; IDA PMID:29036198; IEA
- hpl-1: located in, IDA PMID:11850401; IDA PMID:16905130; EXP PMID:26476455; IEA
- hpl-2 (Chromobox protein homolog hpl-2): located in, EXP PMID:11850401; EXP PMID:16890929; IDA PMID:16905130; EXP PMID:25467431; 3 more
- hpr-9: located in, NAS PMID:12445383; IEA
- hrde-1: is active in, IBA | located in, IDA (part of germ line) PMID:22738725; EXP PMID:22810588; IEA
- hrde-2: located in, EXP PMID:28533440; IEA
- hrpk-1: is active in, IBA | located in, EXP PMID:31584932; IEA
- hrpr-1: is active in, IBA | located in, IDA PMID:15265690
- hsf-1: is active in, IBA | located in, IDA PMID:22265419; IDA PMID:23107491; IDA PMID:25557666; IDA PMID:26212459; 3 more
- hsp-1: is active in, IBA | located in, IDA PMID:19858203
- hsr-9: is active in, IDA PMID:23667696; IBA | located in, IEA
- htz-1: is active in, IBA | located in, IDA (existence overlaps interphase) PMID:17009877; IDA PMID:24346701; IEA
- ima-2: is active in, IDA PMID:30563860; IBA | located in, IDA PMID:11311162; IDA PMID:12221121; IEA
- inpp-5K: located in, IDA PMID:19781942
- ipla-1: located in, IDA PMID:18497747
- irx-1: is active in, IBA | located in, IDA PMID:22031882; IEA
- isy-1: located in, IDA PMID:29664006; IEA
- jac-1: is active in, IBA | located in, EXP PMID:25938815; IEA
- jmjd-1.2: is active in, IBA | located in, IDA PMID:20346720; IEA
- jmjd-3.1: located in, IDA PMID:25124442; IEA
- jnk-1: is active in, IBA | located in, IDA PMID:10393177
- jun-1: located in, IDA (part of spermatheca; part of spermathecal-uterine core cell) PMID:24178943; IEA
- kbp-1: located in, IDA PMID:17129783
- kbp-2 (Mediator of RNA polymerase II transcription subunit 21): located in, IDA PMID:17129783; IEA
- kin-10: located in, IDA PMID:16481400; HDA (part of body wall muscle cell) PMID:21611156
- kin-19: is active in, IBA | located in, IDA PMID:21127398
- kin-20: is active in, IBA | located in, IDA PMID:31910362; IEA
- kin-29 (Serine/threonine-protein kinase kin-29): is active in, IBA | located in, IDA PMID:11832225; IDA PMID:15840165; IEA
- kin-3: is active in, IBA | located in, IDA PMID:16481400
- kle-2: is active in, IBA | located in, EXP PMID:16094371; EXP PMID:19119011; IEA
- klf-1: is active in, IBA | located in, EXP PMID:31346165; IEA
- klp-19: located in, EXP PMID:15452142; IEA
- knl-2: located in, IDA PMID:17339379; IEA
- knl-3: located in, IDA PMID:17129783
- kri-1 (FERM domain-containing protein): located in, IDA (part of intestinal cell) PMID:16530050
- lab-1: located in, IDA (part of germ cell) PMID:22927794; EXP PMID:30921322; IEA
- lag-1: is active in, IBA | located in, IDA PMID:10903169; NAS PMID:16530045; EXP PMID:32196486; IDA PMID:9003776; 1 more
- lbp-5: is active in, IBA | located in, IDA PMID:21697096
- lbp-8: is active in, IBA | located in, IDA PMID:25554789; IEA
- lem-3: located in, EXP PMID:29879106; IEA
- leo-1 (RNA polymerase-associated protein LEO1): is active in, IDA PMID:24721716 | located in, NAS PMID:24721716; IEA
